GO term: GTPase activity
Species: Homo sapiens
Database: Gene Ontology annotations
Description: Catalysis of the reaction: GTP + H2O = GDP + H+ + phosphate.
Identifier: GO:0003924
Parent terms: is a ribonucleoside triphosphate phosphatase activity
Child terms with annotated genes: G protein activity (154); GTPase-dependent fusogenic activity (5)
Aspect: molecular function
Evidence codes: EXP inferred from experiment; IBA biological aspect of ancestor; IDA direct assay; IEA electronic annotation; IMP mutant phenotype; ISO sequence orthology; ISS sequence or structural similarity; NAS non-traceable author statement; TAS traceable author statement

Genes annotated directly (193):
- RAB11B: enables, IDA PMID:16545962; IEA; IBA
- ARL1: enables, IDA PMID:8798635; IDA PMID:9624189; IEA
- RAB10: enables, EXP PMID:20937701; IEA
- TRIM23 (tripartite motif containing 23): enables, TAS PMID:8473324; IDA PMID:8700863; IEA
- RAB33B: enables, IMP PMID:21808068; IEA; IBA
- RRAGC: enables, IDA PMID:11073942; IDA PMID:23723238; IDA PMID:31601708; IDA PMID:31601764; 3 more
- AGAP3: enables, IEA; ISO; IBA
- KRAS: enables, EXP PMID:20949621; IMP PMID:26037647; TAS; IEA; 1 more
- MMUT: enables, IDA PMID:20876572
- ARF3: enables, TAS PMID:1744102; IEA
- RND2: enables, TAS PMID:8938427; IEA; IBA
- RASA1: enables, TAS
- GNA14: enables, TAS PMID:10191087; TAS; IEA
- RND1: enables, NAS PMID:11095956; NAS PMID:9531558; IEA; IBA
- GNAO1: enables, TAS PMID:1899283; IEA; ISS
- GNB5: enables, NAS PMID:9606987
- ABCE1: enables, IDA PMID:20122402
- ATL1 (atlastin GTPase 1): enables, EXP PMID:14506257; EXP PMID:38509071; IEA; IBA
- NLRP10: enables, IDA PMID:23861819
- RAB1A: enables, IDA PMID:17684057; IDA PMID:22939626; TAS PMID:2501306; IEA; 1 more
- RHOA: enables, TAS PMID:10436159; EXP PMID:18829532; IDA PMID:19734146; IDA PMID:19787194; 6 more
- RAB3D: enables, TAS PMID:10023084; IEA; ISS; IBA
- RRAGB (Ras related GTP binding B): enables, EXP PMID:23723238; IBA; IEA
- RAB5B: enables, TAS PMID:1541686; EXP PMID:16086013; IDA PMID:17562788; IEA; 1 more
- RASD1: enables, TAS PMID:10471929; IEA
- RAB6A: enables, IDA PMID:16332443; IDA PMID:18243103; TAS PMID:2501306; IEA; 1 more
- RAB18: enables, NAS PMID:10648831; IDA PMID:24891604; IEA; IBA
- GTPBP1: enables, IDA PMID:30108131; IEA; ISS
- GPN1: enables, IDA PMID:11058119; EXP PMID:20855544; IDA PMID:28153773; IEA; 1 more
- RAB14: enables, NAS PMID:15004230; IDA PMID:16034420; IDA (has input RABGAP1) PMID:17562788; IDA (part of endosomal vesicle fusion; occurs in early endosome membrane) PMID:20534812; 3 more
- GNA15: enables, TAS PMID:7797501; TAS; IEA
- ARFRP1 (ARF related protein 1): enables, TAS PMID:8530503; IEA; IBA
- HRAS: enables, EXP PMID:9020151; IDA PMID:9178006; IMP PMID:9230043; TAS; 2 more
- NKIRAS1: enables, NAS PMID:10657303; IEA
- EFL1: enables, IDA PMID:21536732; IEA; IBA
- NKIRAS2: enables, NAS PMID:10657303; IEA
- RAB37: enables, EXP PMID:38536817; IEA; IBA
- RAB3B: enables, IDA PMID:24891604; IEA; IBA
- SEPTIN4 (septin 4): enables, IMP PMID:17105210; TAS PMID:9889007; IBA
- RAB1B: enables, EXP PMID:23236136; EXP PMID:9437002; IEA; IBA
- ARF1: enables, EXP PMID:10022920; EXP PMID:10102276; IDA PMID:12771146; EXP PMID:15107860; 3 more
- MRAS (muscle RAS oncogene homolog): enables, TAS PMID:10446149; IMP PMID:28289718; IEA; IBA
- ATL3: enables, EXP PMID:28602821; EXP PMID:34546351; EXP PMID:37102997; IEA; 1 more
- EEFSEC: enables, IDA PMID:27708257; IDA PMID:35709277; IEA
- GBP2: enables, EXP PMID:8706832; IEA; IBA
- RASL10A: enables, TAS PMID:8975699; IEA; ISS
- RAB31: enables, IDA PMID:11784320; TAS PMID:8863739; IEA; IBA
- SAR1B: enables, EXP PMID:32358066; EXP PMID:36369712; TAS; IEA; 1 more
- AGAP2: enables, IDA PMID:11136977; IDA PMID:12640130; TAS (occurs in brain; positively regulates 1-phosphatidylinositol-3-kinase activity) PMID:18374643; IEA; 1 more
- ENTPD3: enables, EXP PMID:10231536; EXP PMID:11300774; IEA
- TUBA1B: enables, IDA PMID:34996871
- GTPBP8: enables, IDA PMID:37971521; TAS PMID:38969660
- SAR1A: enables, EXP PMID:32358066; EXP PMID:36369712; IEA; IBA
- RAB30: enables, EXP PMID:16086013; TAS PMID:9792283; IEA; IBA
- DRG2: enables, IDA PMID:29915238; IEA
- RAB38: enables, NAS PMID:10910072; IEA; ISS; IBA
- GNAI3: enables, IDA PMID:19478087; TAS PMID:3109953; IEA
- RHOF: enables, NAS PMID:11084341; IEA; IBA
- RIT1: enables, IDA PMID:10545207; IEA; IBA
- RAP2A: enables, IDA PMID:1900290; IEA; IBA
- RAN: enables, TAS PMID:10400640; IDA PMID:26272610; IDA PMID:8636225; TAS; 2 more
- RAB6B: enables, NAS PMID:10893188; IEA; IBA
- RAB8B: enables, NAS PMID:9030196; IEA; ISS; IBA
- GNAL: enables, TAS PMID:8243272; IEA; ISS
- OPA1: enables, TAS PMID:11017080; IDA PMID:20185555; IDA PMID:27667664; EXP PMID:28628083; 8 more
- RAB28 (RAB28, member RAS oncogene family): enables, TAS PMID:8647132; IEA; IBA
- DDX3X: enables, IDA PMID:10074132
- RAP1B: enables, IDA PMID:18309292; IEA; IBA
- GNAQ: enables, EXP PMID:37991948; TAS PMID:9238049; TAS; IEA
- GFM1: enables, IDA PMID:19716793; IEA; IBA
- GFM2: enables, EXP PMID:19716793; IDA PMID:19716793; IEA; IBA
- RAB29: enables, TAS PMID:9284931; IEA; ISS; IBA
- DNM1: enables, TAS PMID:10944110; EXP PMID:15703209; IDA PMID:20428113; EXP PMID:8910402; 3 more
- RASD2: enables, NAS PMID:11976265; IEA
- ARL8B (ARF like GTPase 8B): enables, NAS PMID:15331635; IDA (directly positively regulates protein-macromolecule adaptor activity) PMID:16537643; IEA
- EEF1A1: enables, IDA PMID:26593721; IEA; IBA
- DIRAS3: enables, TAS PMID:9874798; IEA; IBA
- RAB40C: enables, EXP PMID:29156729; IEA; IBA
- MTG2: enables, IDA PMID:23396448; TAS PMID:33283228; IEA; IBA
- SRP54: contributes to, IDA PMID:8247130; IBA | enables, IMP PMID:28972538; IEA
- LSG1: enables, IDA PMID:16209721; IEA; IBA
- NTPCR: enables, EXP PMID:17291528; IEA
- RAB22A: enables, TAS PMID:11870209; IMP PMID:24466322; IEA; ISS; 1 more
- GBP5: enables, EXP PMID:20180847; EXP PMID:22461501; IDA PMID:26996307; IDA PMID:33876762; 2 more
- RAC2: enables, TAS PMID:2674130; EXP PMID:30723080; IEA; IBA
- RAB9A: enables, IDA PMID:15263003; TAS PMID:9126495; IEA; ISS
- RAB5C: enables, EXP PMID:16086013; IDA PMID:17562788; TAS PMID:8646882; IEA; 1 more
- GNG8: enables, NAS PMID:10819326
- RAB11A (RAB11A, member RAS oncogene family): enables, IDA PMID:15837192; IDA PMID:16905101; IDA PMID:17007872; IDA PMID:17030804; 4 more
- RHOQ: enables, IDA PMID:10445846; IEA; IBA
- RRAS: enables, IDA PMID:16773572; IMP PMID:24705357; TAS PMID:3098437; IEA; 1 more
- CRACR2A (calcium release activated channel regulator 2A): enables, EXP PMID:27016526; IMP PMID:27016526; IEA; IBA
- ENTPD1: enables, EXP PMID:8529670; EXP PMID:8626624; IEA
- GNG11: enables, TAS PMID:7665596
- RAB7A: enables, IDA PMID:18272684; EXP PMID:20028791; TAS PMID:8954989; IEA
- GSPT1: enables, TAS PMID:15326224; IDA PMID:15987998; EXP PMID:16777602; IEA; 1 more
- RAB17: enables, IDA (has input TBC1D7) PMID:17646400; IEA; ISS; IBA
- GNA13: enables, TAS PMID:7791744; IEA
- DNM2: enables, NAS PMID:11583995; IDA PMID:34744632; TAS; IEA; 1 more
- RAB4B: enables, IDA (part of endosomal vesicle fusion; occurs in early endosome membrane) PMID:20534812; IEA; ISS; IBA
- RAB35: enables, IDA PMID:17562788; EXP PMID:30905672; TAS PMID:7811277; IEA; 1 more
- LRRK2: enables, EXP PMID:18230735; IDA PMID:21048939; EXP PMID:26824392; EXP PMID:28720718; 3 more
- RABL2A: enables, TAS PMID:10444334; IEA; ISS; IBA
- GNGT2: enables, IDA PMID:10570481; NAS PMID:9286705
- RAB23: enables, IDA (has input EVI5L) PMID:17646400; IDA PMID:22365972; IEA; IBA
- MFN2: enables, EXP PMID:28114303; IEA; IBA
- GNA11 (G protein subunit alpha 11): enables, TAS PMID:8530500; TAS; IEA; ISS
- ENTPD4: enables, EXP PMID:10858452; IEA
- DRG1: enables, IDA PMID:23711155; IDA PMID:29915238; IEA
- ARHGDIB: enables, IMP PMID:24554735
- GNG5: enables, NAS PMID:10819326
- GSPT2: enables, IDA PMID:15987998; IEA; IBA
- GNB1: enables, IDA PMID:1543505; TAS PMID:3095147
- GEM: enables, IDA PMID:17107948; IEA
- ARL4D: enables, TAS PMID:7590735; IEA
- ARHGAP5: enables, TAS PMID:8537347
- RALA: enables, IMP PMID:30500825; IEA; IBA
- RIT2: enables, NAS PMID:8824319; IEA; ISS; IBA
- TPPP: enables, IDA PMID:21316364; EXP PMID:21995432; IEA
- GNAS: enables, EXP PMID:10200251; EXP PMID:17110384; TAS PMID:9159128; IEA; 1 more
- GNAI1: enables, TAS PMID:2834384; EXP PMID:33762731; IDA PMID:8774883; TAS; 2 more
- ARL4C: enables, TAS PMID:10462049; IEA
- DIRAS2: enables, IDA PMID:12194967; IEA; IBA
- GNG10: enables, TAS PMID:7665596
- GNAI2: enables, EXP PMID:12359238; TAS PMID:9637720; IEA
- RABL2B (RAB, member of RAS oncogene family like 2B): enables, TAS PMID:10444334; IEA; IBA
- RAB13: enables, IDA (directly positively regulates signaling receptor activity) PMID:8294494; IEA; IBA
- HBS1L: enables, TAS; IEA; ISS; IBA; 1 more
- RAB43: enables, EXP PMID:16086013; IDA PMID:17562788; IDA PMID:24891604; IEA; 1 more
- GTPBP4: enables, IDA PMID:17210637; IBA
- GNA12: enables, TAS PMID:8290554; IEA
- EIF5B: enables, IDA PMID:10659855; IMP PMID:35732735; IEA
- SEPTIN5: enables, TAS PMID:21563316; TAS PMID:9385360; IBA
- TBCC: enables, IDA PMID:11847227
- ENTPD7: enables, IDA PMID:11278936; IEA
- ARF5: enables, TAS PMID:1993656; IEA
- RHOB: enables, TAS PMID:3888408; IEA; IBA
- NUGGC (nuclear GTPase, germinal center associated): enables, IDA PMID:19734146; IBA
- RRAGA: enables, IDA PMID:31601708; IDA PMID:31601764; EXP PMID:32868926; IBA; 1 more
- RAB21 (RAB21, member RAS oncogene family): enables, IDA PMID:16034420; IEA; ISS; IBA
- RAB8A: enables, IDA (has input TBC1D30) PMID:17646400; IEA; IBA
- ATL2: enables, EXP PMID:22065636; IEA; IBA
- GCH1: enables, IDA PMID:2463916
- RHOJ (ras homolog family member J): enables, NAS PMID:10967094; IDA PMID:27660391; IEA; IBA
- RHOT1: enables, IDA PMID:30513825; IEA; IBA
- EIF2S3: enables, TAS PMID:8106381; IEA; ISS
- RAC1: enables, IDA PMID:19787194; EXP PMID:21565175; TAS PMID:2674130; IDA PMID:27917469; 3 more
- GNAZ: enables, TAS PMID:2117645; IEA
- GNG3: enables, TAS PMID:10075696
- RAB32: enables, IDA PMID:11784320; IDA PMID:21808068; IEA; IBA
- ARF6: enables, TAS PMID:1993656; EXP PMID:32103017; IEA
- RND3 (Rho family GTPase 3): enables, TAS PMID:8649376; IEA; IBA
- GNL2: enables, NAS PMID:8822211
- RAB3C: enables, IDA PMID:24891604; IEA; ISS; IBA
- RAP1GAP: enables, NAS PMID:10476970
- RRAGD: enables, IMP PMID:22424946; IBA; IEA
- RHEB: enables, IDA PMID:15340059; IDA PMID:22819219; IDA PMID:29416044; IDA PMID:32470140; 4 more
- RAB2A: enables, IDA PMID:16034420; IDA (has input RABGAP1) PMID:17562788; IDA PMID:17684057; TAS PMID:2501306; 3 more
- RERG: enables, IDA PMID:11533059; IEA; IBA
- RALB: enables, IDA PMID:19166349; IEA; IBA
- RRAD (RRAD, Ras related glycolysis inhibitor and calcium channel regulator): enables, TAS PMID:8248782; IEA
- DIRAS1: enables, IDA PMID:12194967; IEA; IBA
- SEPTIN9: enables, TAS PMID:10339604; IBA
- RAB3A (RAB3A, member RAS oncogene family): enables, IMP PMID:10859313; IDA PMID:24891604; TAS PMID:2501306; IEA; 1 more
- RAB6C: enables, IDA PMID:10455022; IEA; ISS; IBA
- GIMAP7: enables, IDA PMID:23454188; IBA
- RAC3 (Rac family small GTPase 3): enables, IDA PMID:11956649; EXP PMID:16982419; IEA; IBA
- RAB5A: enables, IDA PMID:15378032; EXP PMID:16086013; IDA PMID:17562788; IDA PMID:24891604; 3 more
- RAP1A: enables, TAS PMID:10777492; IEA; ISS; IBA
- EEF2: enables, IDA PMID:26593721; IEA; IBA
- GNAT1: enables, NAS PMID:17584859; TAS; IEA
- RRAS2: enables, TAS PMID:10777492; IDA (part of Ras protein signal transduction) PMID:31130282; IEA; IBA
- DNM1L: enables, IDA PMID:22265414; IDA PMID:23530241; EXP PMID:23977156; EXP PMID:9422767; 2 more
- GNGT1: enables, TAS PMID:8661128
- CDC42: enables, TAS PMID:11035016; IDA PMID:19787194; EXP PMID:21565175; EXP PMID:23940119; 4 more
- MMAA: enables, IDA PMID:20876572; IDA PMID:21138732; IMP PMID:28497574; IDA PMID:28943303; 2 more
- MTG1 (mitochondrial ribosome associated GTPase 1): enables, IDA PMID:23396448; IBA
- MFN1: enables, IDA PMID:27920125; IMP PMID:28114303; IEA; IBA
- GNB2: enables, TAS PMID:2902634
- ARL2: enables, IMP PMID:10831612; IEA
- RHOG: enables, IDA PMID:12376551; TAS PMID:1620121; IEA; IBA
- RAB33A: enables, TAS PMID:7688322; IEA; ISS; IBA
- MX2: enables, TAS PMID:8798556; IEA; IBA
- ENTPD2: enables, EXP PMID:10510450; IEA
- RHOD: enables, TAS PMID:9116026; IEA
- NRAS: enables, IDA PMID:30712867; TAS; IEA; ISS; 1 more
- RAB4A: enables, IDA PMID:15907487; IDA PMID:16034420; IDA (has input RABGAP1) PMID:17562788; TAS PMID:2501306; 2 more
- GNB3 (G protein subunit beta 3): enables, TAS PMID:9425898
- GTPBP3 (GTP binding protein 3, mitochondrial): enables, IMP PMID:29390138; IMP PMID:33619562; IEA
- ARL8A: enables, NAS PMID:15331635; IEA
- DAP3: enables, IMP PMID:39701103
- IRGM: enables, IDA PMID:29420192; EXP PMID:30612879; IBA; IEA
- GBP1: enables, IDA PMID:10676968; EXP PMID:16511497; IDA PMID:16511497; EXP PMID:20450919; 9 more

Genes annotated directly: enables, IEA (39):
- ARL6 (ARF like GTPase 6)
- TUBB4B (tubulin beta 4B class IVb)
- MTIF2 (mitochondrial translational initiation factor 2)
- TUBB3 (tubulin beta 3 class III)
- TUBB8B (tubulin beta 8B)
- TUBB6 (tubulin beta 6 class V)
- ARL10 (ARF like GTPase 10)
- ARL16 (ARF like GTPase 16)
- GNAT2 (G protein subunit alpha transducin 2)
- ARHGAP35 (Rho GTPase activating protein 35)
- DNM1P34 (dynamin 1 pseudogene 34)
- ARL4A (ARF like GTPase 4A)
- TUBB4A (tubulin beta 4A class IVa)
- TUBB8 (tubulin beta 8 class VIII)
- RHOBTB3 (Rho related BTB domain containing 3)
- ARL3 (ARF like GTPase 3)
- GNAT3 (G protein subunit alpha transducin 3)
- ARL11 (ARF like GTPase 11)
- ARL13A (ARF like GTPase 13A)
- REM1 (RRAD and GEM like GTPase 1)
- ARL5C (ARF like GTPase 5C)
- REM2 (RRAD and GEM like GTPase 2)
- LOC107984156 (ADP-ribosylation factor-like protein 17)
- RAB7B (RAB7B, member RAS oncogene family)
- TUBB (tubulin beta class I)
- ARL5B (ARF like GTPase 5B)
- IRGC (immunity related GTPase cinema)
- TUBB1 (tubulin beta 1 class VI)
- TUBB2B (tubulin beta 2B class IIb)
- ARL15 (ARF like GTPase 15)
- ARL17B (ARF like GTPase 17B)
- GTPBP2 (GTP binding protein 2)
- ARL5A (ARF like GTPase 5A)
- ARL13B (ARF like GTPase 13B)
- ARL17A (ARF like GTPase 17A)
- GUF1 (GTP binding elongation factor GUF1)
- ARL14 (ARF like GTPase 14)
- ARL9 (ARF like GTPase 9)
- TUBB2A (tubulin beta 2A class IIa)

Genes annotated directly: enables, IEA; IBA (18):
AGAP1, CPLANE2, DNAJC27, EEF1A1P5, EFTUD2, GNL1, GTPBP10, IFT27, MX1, RAB2B, RASEF, RHOBTB1, RHOBTB2, RHOC, RHOH, RHOU, RHOV, SRPRA

Genes annotated directly: enables, IEA; ISS; IBA (34):
RAB1C, EEF1A2, ERAS, RAB27A, RAB41, RHOT2, RASL12, RAP2C, RAB36, RAB39B, RAB6D, RAB42, RAB34, RHEBL1, RAB19, RAB20, GBP3, GBP4, DNM3, RAB24, RAB40AL, RAP1BL, RAB40B, RAB39A, RAP2B,
GBP6, RAB44, RAB25, RAB40A, RAB27B, RAB12, GBP7, RNF112, RAB26

Genes annotated directly: enables, ISS (15):
ABCA4, TUBA1A, TUBA1C, TUBA3C, TUBA3D, TUBA3E, TUBA4A, TUBA4B, TUBA8, TUBAL3, ZNG1A, ZNG1B, ZNG1C, ZNG1E, ZNG1F

Genes annotated directly: enables, IBA (25):
AGAP11, AGAP4, AGAP5, AGAP6, AGAP7P, AGAP9, GIMAP1, GIMAP2, GIMAP4, GIMAP5, GIMAP6, GIMAP8, GIMD1, IFT22, SEPTIN1, SEPTIN10, SEPTIN11, SEPTIN12, SEPTIN14, SEPTIN2, SEPTIN3, SEPTIN6, SEPTIN7, SEPTIN8, TSR1

Genes annotated directly: enables, TAS; IEA (21):
ARF4, RGS1, RGS10, RGS11, RGS12, RGS13, RGS14, RGS16, RGS17, RGS18, RGS19, RGS2, RGS20, RGS21, RGS3, RGS4, RGS5, RGS6, RGS7, RGS8, RGS9

Genes annotated directly: enables, IEA; ISS (8):
EIF2S3B, RAB15, RAB9B, RASL10B, RASL11A, RASL11B, RERGL, TUFM

Genes annotated directly: enables, ISS; IBA (4):
- BMS1 (BMS1 ribosome biogenesis factor)
- GPN2 (GPN-loop GTPase 2)
- GPN3 (GPN-loop GTPase 3)
- RABL3 (RAB, member of RAS oncogene family like 3)

Shown not to apply (1):
- IRGQ (immunity related GTPase Q): enables, IDA PMID:39481378

Complexes and other annotated entities (10):
- GTPase KRAS - Son of sevenless homolog 1 complex: enables, IDA PMID:39043660
- ERF1-ERF3 translation release factor complex, GSPT2 variant: enables, NAS PMID:16914449
- Septin complex, hexamer variant, SEPT2-SEPT6-SEPT-7: enables, NAS PMID:35309913
- GTPase HRAS - Son of sevenless homolog 1 complex: enables, IDA PMID:9178006
- RAG guanosine triphosphatase complex, RAGA-RAGC variant: enables, IDA PMID:23723238
- Signal recognition particle: enables, NAS PMID:34208095
- ERF1-ERF3 translation release factor complex, GSPT1 variant: enables, NAS PMID:16914449
- Septin complex, octamer variant, SEPT2-SEPT6-SEPT-7-SEPT9: enables, IDA PMID:35309913
- Septin complex, octamer variant, SEPT2-SEPT6-SEPT-7-SEPT3: enables, NAS PMID:35309913
- Signal recognition particle receptor complex: enables, NAS PMID:16439358

Further genes annotated to more specific terms (9):
ADRB3 ANXA7 GNG12 GNG14 GNG2 GNG4 GNG5B GNG7 RABL6
